# 4 iron, 4 sulfur cluster binding

Organism: Drosophila melanogaster
Source: Gene Ontology annotations
Aspect: molecular function
Evidence codes: IBA biological aspect of ancestor; IEA electronic annotation; ISS sequence or structural similarity; NAS non-traceable author statement

Binding to a 4 iron, 4 sulfur (4Fe-4S) cluster; this cluster consists of four iron atoms, with the inorganic sulfur atoms found between the irons and acting as bridging ligands.

Genes annotated directly (14):
- CG13126 (uncharacterized protein): enables, ISS
- CG13623 (uncharacterized protein): contributes to, NAS PMID:29491838 | enables, IBA
- CG32500 (uncharacterized protein): enables, ISS; IBA
- CG32857 (uncharacterized protein): enables, ISS; IBA
- CG33502 (uncharacterized protein): enables, ISS; IBA
- Irp-1A (Iron regulatory protein 1A): enables, IBA
- Irp-1B (Iron regulatory protein 1B): enables, IBA
- mAcon1 (Mitochondrial aconitase 1): enables, IEA; IBA
- mAcon2 (Mitochondrial aconitase 2): enables, IEA; IBA
- MagR (Magnetic receptor): contributes to, NAS PMID:29491838
- Nubp1 (NUBP iron-sulfur cluster assembly factor 1): contributes to, NAS (part of [4Fe-4S] cluster assembly; occurs in cytosol) PMID:29491838 | enables, IEA; ISS
- Nubp2 (NUBP iron-sulfur cluster assembly factor 2): contributes to, NAS (part of [4Fe-4S] cluster assembly; occurs in cytosol) PMID:29491838 | enables, IEA; ISS
- Nubpl (NUBP iron-sulfur cluster assembly factor, mitochondrial): enables, IBA
- SdhB (Succinate dehydrogenase, subunit B (iron-sulfur)): enables, ISS

Genes annotated directly: enables, IEA (12):
ND-51L1, Las, Rtel1, ND-20, ND-23, Nthl1, CG6550, Mocs1, ND-20L, CG6345, ND-51L2, ND-51

Identifier: GO:0051539
Synonyms: 4 Fe 4 S cluster binding; 4 iron, 4 sulphur cluster binding; 4Fe-4S cluster binding; iron-sulfur cluster 4Fe-4S binding; iron-sulphur cluster 4Fe-4S binding; tetrairon tetrasulfide cluster binding
Parent terms: is a iron-sulfur cluster binding
